# SUFU

Organism: Homo sapiens
Source: Harmonizome dataset MSigDB Cancer Gene Co-expression Modules
Set type: co-expressed gene
Association: gene-gene associations by co-expression of genes across collections of microarray samples
Measurement: gene expression by microarray or RNA-seq

suppressor of fused homolog (Drosophila). The Hedgehog signaling pathway plays an important role in early human development. The pathway is a signaling cascade that plays a role in pattern formation and cellular proliferation during development. This gene encodes a negative regulator of the hedgehog signaling pathway. Defects in this gene are a cause of medulloblastoma. Alternative splicing results in multiple transcript variants.[provided by RefSeq, May 2010] (NCBI Entrez Gene Database, 51684)

Genes (77):
- SYNC (syncoilin, intermediate filament protein)
- RALGAPA1 (Ral GTPase activating protein catalytic subunit alpha 1)
- FBXO3 (F-box protein 3)
- PHF2 (PHD finger protein 2)
- CELF1 (CUGBP Elav-like family member 1)
- SMAD5 (SMAD family member 5)
- SCARB2 (scavenger receptor class B member 2)
- KMT5B (lysine methyltransferase 5B)
- BTRC (beta-transducin repeat containing E3 ubiquitin protein ligase)
- DCTN4 (dynactin subunit 4)
- MFAP3 (microfibril associated protein 3)
- CCDC82 (coiled-coil domain containing 82)
- BSDC1 (BSD domain containing 1)
- USP33 (ubiquitin specific peptidase 33)
- NFYA (nuclear transcription factor Y subunit alpha)
- TBCK (TBC1 domain containing kinase)
- KIDINS220 (kinase D interacting substrate 220)
- NAA30 (N-alpha-acetyltransferase 30, NatC catalytic subunit)
- DMTF1 (cyclin D binding myb like transcription factor 1)
- CHTOP (chromatin target of PRMT1)
- FOXO3 (forkhead box O3)
- SLC35E2A (solute carrier family 35 member E2A (pseudogene))
- KMT2A (lysine methyltransferase 2A)
- NCOA5 (nuclear receptor coactivator 5)
- LUC7L3 (LUC7 like 3 pre-mRNA splicing factor)
- USP9X (ubiquitin specific peptidase 9 X-linked)
- AARS2 (alanyl-tRNA synthetase 2, mitochondrial)
- RABGEF1 (RAB guanine nucleotide exchange factor 1)
- NEIL2 (nei like DNA glycosylase 2)
- UBE2N (ubiquitin conjugating enzyme E2 N)
- KAT6B (lysine acetyltransferase 6B)
- CEP170 (centrosomal protein 170)
- NGRN (neugrin, neurite outgrowth associated)
- NLK (nemo like kinase)
- DYNC1I2 (dynein cytoplasmic 1 intermediate chain 2)
- ZNF84 (zinc finger protein 84)
- EXOC5 (exocyst complex component 5)
- ZNF566 (zinc finger protein 566)
- NCAM1 (neural cell adhesion molecule 1)
- CRNKL1 (crooked neck pre-mRNA splicing factor 1)
- VPS26B (VPS26 retromer complex component B)
- PAGR1 (PAXIP1 associated glutamate rich protein 1)
- MED13 (mediator complex subunit 13)
- HECTD1 (HECT domain E3 ubiquitin protein ligase 1)
- ZNF133 (zinc finger protein 133)
- UBQLN2 (ubiquilin 2)
- ANKRD17 (ankyrin repeat domain 17)
- REPS1 (RALBP1 associated Eps domain containing 1)
- MTMR3 (myotubularin related protein 3)
- ZFAND5 (zinc finger AN1-type containing 5)
- PKNOX1 (PBX/knotted 1 homeobox 1)
- SPAG9 (sperm associated antigen 9)
- BRPF3 (bromodomain and PHD finger containing 3)
- VPS52 (VPS52 subunit of GARP complex)
- SUFU (SUFU negative regulator of hedgehog signaling)
- RABL2B (RAB, member of RAS oncogene family like 2B)
- PPIG (peptidylprolyl isomerase G)
- FBXO30 (F-box protein 30)
- TRAPPC6B (trafficking protein particle complex subunit 6B)
- ISCA1 (iron-sulfur cluster assembly 1)
- RBM4B (RNA binding motif protein 4B)
- POGZ (pogo transposable element derived with ZNF domain)
- ZFP14 (ZFP14 zinc finger protein)
- EIF4ENIF1 (eukaryotic translation initiation factor 4E nuclear import factor 1)
- ELP1 (elongator acetyltransferase complex subunit 1)
- NAB1 (NGFI-A binding protein 1)
- USP19 (ubiquitin specific peptidase 19)
- SS18L1 (SS18L1 subunit of BAF chromatin remodeling complex)
- SPAST (spastin)
- NAA25 (N-alpha-acetyltransferase 25, NatB auxiliary subunit)
- UFSP2 (UFM1 specific peptidase 2)
- ZNF529 (zinc finger protein 529)
- EPC2 (enhancer of polycomb 2)
- CDIPT (CDP-diacylglycerol--inositol 3-phosphatidyltransferase)
- C2CD5 (C2 calcium dependent domain containing 5)
- MARCHF6 (membrane associated ring-CH-type finger 6)
- IQCK (IQ motif containing K)

Link: http://www.broadinstitute.org/gsea/msigdb/cards/GCM_SUFU
